GO term: natural killer cell differentiation
Species: Rattus norvegicus
Database: Gene Ontology annotations
Description: The process in which a relatively unspecialized cell acquires the specialized features of a natural killer cell.
Identifier: GO:0001779
Synonyms: NK cell differentiation
Parent terms: is a lymphocyte differentiation; is a natural killer cell activation
Aspect: biological process
Evidence codes: IEA electronic annotation; ISO sequence orthology; ISS sequence or structural similarity

Genes annotated directly (5):
- Kat7 (lysine acetyltransferase 7): involved in, ISS; ISO
- Nfil3 (nuclear factor, interleukin 3 regulated): involved in, ISS; ISO
- Pbx1 (PBX homeobox 1): involved in, IEA; ISO
- Slamf1 (signaling lymphocytic activation molecule family member 1): involved in, IEA; ISO
- Tox (thymocyte selection-associated high mobility group box): involved in, IEA; ISO

Genes annotated directly: involved in, ISO (4):
Rabl3, Flt3lg, Slamf6, Ptprc

Genes annotated directly: acts upstream of or within, ISO (14):
Axl Hectd1 Id2 Ikzf1 Il11ra1 Kctd9 Mertk Sp3 Stat5a Stat5b Tcf3 Tusc2 Tyro3 Zfp683
